# U1 snRNP binding

Organism: Homo sapiens
Source: Gene Ontology annotations
Aspect: molecular function
Evidence codes: IBA biological aspect of ancestor; IEA electronic annotation

Binding to a U1 small nuclear ribonucleoprotein particle.

Genes annotated directly (3):
- RBM23 (RNA binding motif protein 23): enables, IBA
- RBM39 (RNA binding motif protein 39): enables, IBA
- LEMD3 (LEM domain containing 3): enables, IBA

Genes annotated directly: enables, IEA (4):
- SNRNP70 (small nuclear ribonucleoprotein U1 subunit 70)
- SNRPA (small nuclear ribonucleoprotein polypeptide A)
- SNRPB (small nuclear ribonucleoprotein polypeptides B and B1)
- SNRPD1 (small nuclear ribonucleoprotein D1 polypeptide)

Identifier: GO:1990446
Parent terms: is a snRNP binding
